Relations of Homo sapiens ALDH9A1 in curated interaction databases, through Pathway Commons

ALDH9A1 interacts with ACAA2 (BioGRID) [PMID 31536960]; ACADM (BioGRID) [PMID 31536960]; ACAT2 (BioGRID) [PMID 22863883]; ACLY (BioGRID) [PMID 35831314]; ACOT7 (BioGRID) [PMID 22863883]; ARHGEF16 (BioGRID) [PMID 35831314]; ARID5A (IntAct/BioGRID) [PMID 24981860]; ATG101 (BioGRID) [PMID 20562859]; ATPAF1 (BioGRID) [PMID 31536960]; BAP1 (BioGRID) [PMID 35446349]; BCCIP (BioGRID) [PMID 22863883]; BFAR (BioGRID) [PMID 32614325]; BRCA1 (BioGRID) [PMID 22990118]; CAPZB (BioGRID) [PMID 35271311]; CHMP2A (BioGRID) [PMID 35831314]; CIAPIN1 (BioGRID) [PMID 22863883]; COPS5 (BioGRID) [PMID 31950832]; CRY1 (BioGRID) [PMID 25756610]; CSTF1 (BioGRID) [PMID 24981860]; CUL4B (IntAct/BioGRID) [PMID 21145461]; DDA1 (IntAct/BioGRID) [PMID 20562859]; DDX1 (BioGRID) [PMID 35831314]; DDX17 (BioGRID) [PMID 35831314]; DIABLO (BioGRID) [PMID 31536960]; DIAPH2 (BioGRID) [PMID 35831314].
ALDH9A1 interacts with DNAJC5 (BioGRID) [PMID 31536960]; DNAJC7 (BioGRID) [PMID 33957083]; DYRK1A (BioGRID) [PMID 31024071]; ECHS1 (BioGRID) [PMID 31536960]; ELAVL1 (BioGRID) [PMID 35831314]; FH (BioGRID) [PMID 31536960]; FKBP5 (BioGRID) [PMID 35831314]; FSCN1 (BioGRID) [PMID 31298480]; GABARAPL1 (IntAct) [PMID 20562859]; GDI1 (BioGRID) [PMID 22863883]; GLS (BioGRID) [PMID 35831314]; GMDS (BioGRID) [PMID 35831314]; HDHD5 (BioGRID) [PMID 24981860]; HLA-B (IntAct) [PMID 17353931]; HMOX2 (BioGRID) [PMID 31536960]; IFIT5 (BioGRID) [PMID 35831314]; IVD (BioGRID) [PMID 31536960]; KBTBD4 (BioGRID) [PMID 33417871]; LRRK2 (IntAct/BioGRID) [PMID 31046837]; MAPK8 (BioGRID) [PMID 35831314]; MAPT (IntAct) [PMID 35063084]; MARCHF2 (BioGRID) [PMID 32614325]; MYC (BioGRID) [PMID 29467282]; NBR1 (BioGRID) [PMID 33545068]; NHLRC2 (BioGRID) [PMID 31594818].
ALDH9A1 interacts with NIPSNAP2 (BioGRID) [PMID 20562859]; NUFIP2 (BioGRID) [PMID 35831314]; PDHA1 (BioGRID) [PMID 34079125]; PGD (BioGRID) [PMID 22863883, 31536960]; PITRM1 (BioGRID) [PMID 35831314]; PLGRKT (IntAct) [PMID 29568061]; PLS3 (BioGRID) [PMID 35831314]; PRKN (BioGRID) [PMID 35256949, 35509820]; PSEN1 (BioGRID) [PMID 31536960]; PTPN3 (BioGRID) [PMID 28675297]; PTRH2 (BioGRID) [PMID 29568061]; PYGB (BioGRID) [PMID 35831314]; RABIF (BioGRID) [PMID 35831314]; RANBP9 (BioGRID) [PMID 34383978]; RPS6KA3 (BioGRID) [PMID 35831314]; SH2D4A (BioGRID) [PMID 35831314]; SOX2 (BioGRID) [PMID 34732716]; STUB1 (BioGRID) [PMID 29511337]; THOP1 (BioGRID) [PMID 35831314]; TNFAIP3 (BioGRID) [PMID 19615732]; TNIP3 (IntAct) [PMID 19615732]; TRIM28 (BioGRID) [PMID 29955894]; TRIM56 (BioGRID) [PMID 29395067]; TRIM67 (BioGRID) [PMID 36215168]; UBXN10 (BioGRID) [PMID 26389662].
ALDH9A1 interacts with USP46 (IntAct/BioGRID) [PMID 19615732]; VPS33A (BioGRID) [PMID 29778605]; WARS1 (BioGRID) [PMID 35831314]; YWHAZ (BioGRID) [PMID 31536960]; ZRANB1 (BioGRID) [PMID 35944360].